Organism: Rattus norvegicus
Source: Rat Genome Database Pathway Ontology annotations
Evidence codes: ISO sequence orthology

Genes annotated directly: ISO from SMPDB (8):
- Gclc (glutamate-cysteine ligase, catalytic subunit)
- Cdo1 (cysteine dioxygenase type 1)
- Got1 (glutamic-oxaloacetic transaminase 1)
- Mpst (mercaptopyruvate sulfurtransferase)
- Gclm (glutamate cysteine ligase, modifier subunit)
- Cars1 (cysteinyl-tRNA synthetase 1)
- Cth (cystathionine gamma-lyase)
- Ctns (cystinosin, lysosomal cystine transporter)

Pathway: mercaptolactate-cysteine disulfiduria pathway
An autosomal condition resulting from alterations in cysteine metabolism due to defects in the enzyme mercaptopyruvate sulfurtransferase.
Identifier: PW:0002568
Synonyms: mixed disulfiduria pathway
Parent terms: is a inborn error of amino acid metabolism pathway
